Organism: Mus musculus
Source: miEAA, GO Annotations indirect mature

microRNAs (7):
mmu-miR-541-5p mmu-miR-7b-5p mmu-miR-301b-3p mmu-miR-181a-5p mmu-miR-17-5p mmu-miR-34b-5p mmu-miR-297a-5p

microRNA set: endoplasmic reticulum-endosome membrane contact site (GO:0140284)
